Gene set: Transcriptional Activation Of Mitochondrial Biogenesis R-HSA-2151201
Species: Homo sapiens
Database: Enrichr library Reactome 2022
Set type: genes taking part in a curated pathway
Resource: https://reactome.org/download-data

Genes (52):
ACSS2, ALAS1, ATP5F1B, CALM1, CAMK4, CARM1, CHD9, CREB1, CREBBP, CRTC1, CRTC2, CRTC3, CYCS, ESRRA, GABPA, GDNF, GLUD1, GLUD2, HCFC1, HDAC3, HELZ2, IDH2, LIN9, MBD4, MEF2C,
MEF2D, MTERF1, NCOA1, NCOA2, NCOA6, NCOR1, NR1D1, NRF1, PERM1, POLG2, POLRMT, PPARA, PPARGC1A, PPARGC1B, PPRC1, RXRA, SIRT3, SIRT4, SIRT5, SMARCD3, SSBP1, TBL1X, TBL1XR1, TFAM, TFB1M,
TFB2M, TWNK
